Disease: lissencephaly
Species: Rattus norvegicus
Database: Alliance of Genome Resources disease annotations
Description: A congenital nervous system abnormality characterized by the absence of folds in the cerebral cortex and caused_by defective neuronal migration during the 12th to 24th weeks of gestation.
Identifier: DOID:0050453
Synonyms: agyria; broad gyri of cerebrum; ILS; large gyri of cerebrum; lissencephalia; Lissencephalies
Parent terms: is a congenital nervous system abnormality; is a Malformations of Cortical Development, Group II
Child terms with annotated genes: Baraitser-Winter syndrome (9); Miller-Dieker lissencephaly syndrome (6); Norman-Roberts syndrome (1); primary ciliary dyskinesia 47 and lissencephaly (1); autosomal recessive intellectual developmental disorder 34 (1); autosomal recessive intellectual developmental disorder 75 (1); complex cortical dysplasia with other brain malformations 15 (1); lissencephaly 9 with complex brainstem malformation (1); lissencephaly 10 (1); leukoencephalopathy with variable cortical brain malformations and/or hydrocephalus (1); lissencephaly 7 with cerebellar hypoplasia (2); lissencephaly 3 (9); lissencephaly 8 (1); microlissencephaly (11); lissencephaly 1 (1); X-linked lissencephaly 2 (1); X-linked lissencephaly 1 (1); Cobblestone Lissencephaly (15)
Evidence codes: IEA electronic annotation

Associated genes (28):
- Cdk5r2 (cyclin-dependent kinase 5 regulatory subunit 2): implicated via orthology, IEA based on cdka-1 (Cel)
- Pomt1 (protein-O-mannosyltransferase 1): implicated via orthology, IEA based on POMT1 (Hsa)
- Cdk5 (cyclin-dependent kinase 5): implicated via orthology, IEA based on PHO85 (Sce), cdk-5 (Cel)
- Tuba1a (tubulin, alpha 1A): implicated via orthology, IEA based on TUB1 (Sce), TUB3 (Sce), TUBA1A (Hsa), Tuba1a (Mmu)
- Nos2 (nitric oxide synthase 2): implicated via orthology, IEA based on Nos (Dme)
- Nos3 (nitric oxide synthase 3): implicated via orthology, IEA based on Nos (Dme)
- Tuba8 (tubulin, alpha 8): implicated via orthology, IEA based on TUB1 (Sce)
- Cdk18 (cyclin-dependent kinase 18): implicated via orthology, IEA based on PHO85 (Sce)
- Pomt2 (protein-O-mannosyltransferase 2): implicated via orthology, IEA based on POMT2 (Hsa)
- Dync1h1 (dynein cytoplasmic 1 heavy chain 1): implicated via orthology, IEA based on DYN1 (Sce), dhc-1 (Cel)
- Nudc (nuclear distribution C, dynein complex regulator): implicated via orthology, IEA based on nud-1 (Cel)
- Pafah1b1 (platelet-activating factor acetylhydrolase 1b, regulatory subunit 1): implicated via orthology, IEA based on PAC1 (Sce), Pafah1b1 (Mmu), lis-1 (Cel); IEA based on PAFAH1B1 (Hsa)
- Dcx (doublecortin): implicated via orthology, IEA based on DCX (Hsa), Dcx (Mmu)
- Tuba1a-ps1 (tubulin, alpha 1A, pseudogene 1): implicated via orthology, IEA based on TUB1 (Sce), TUB3 (Sce)
- Tuba3a (tubulin, alpha 3A): implicated via orthology, IEA based on TUB1 (Sce), TUB3 (Sce)
- Nos1 (nitric oxide synthase 1): implicated via orthology, IEA based on Nos (Dme)
- Tuba4a (tubulin, alpha 4A): implicated via orthology, IEA based on TUB1 (Sce), TUB3 (Sce)
- Ndel1 (nudE neurodevelopment protein 1-like 1): implicated via orthology, IEA based on nud-2 (Cel)
- Dag1 (dystroglycan 1): implicated via orthology, IEA based on Dag1 (Mmu), Dg (Dme)
- Cdk5r1 (cyclin-dependent kinase 5 regulatory subunit 1): implicated via orthology, IEA based on cdka-1 (Cel)
- Pomgnt1 (protein O-linked mannose N-acetylglucosaminyltransferase 1 (beta 1,2-)): implicated via orthology, IEA based on POMGNT1 (Hsa)
- Tubal3 (tubulin, alpha-like 3): implicated via orthology, IEA based on TUB1 (Sce), TUB3 (Sce)
- Arx (aristaless related homeobox): implicated via orthology, IEA based on Arx (Mmu)
- Tuba1c (tubulin, alpha 1C): implicated via orthology, IEA based on TUB1 (Sce), TUB3 (Sce)
- Wdr75 (WD repeat domain 75): implicated via orthology, IEA based on NAN1 (Sce)
- Nde1 (nudE neurodevelopment protein 1): implicated via orthology, IEA based on nud-2 (Cel)
- Tuba1b (tubulin, alpha 1B): implicated via orthology, IEA based on TUB1 (Sce), TUB3 (Sce)
- Tuba3b (tubulin, alpha 3B): implicated via orthology, IEA based on TUB1 (Sce), TUB3 (Sce)

Further genes annotated to more specific terms (35):
- Acta1 (actin, alpha 1, skeletal muscle)
- Acta2 (actin alpha 2, smooth muscle)
- Actb (actin, beta)
- Actbl2 (actin, beta-like 2)
- Actc1 (actin, alpha, cardiac muscle 1)
- Actg1 (actin, gamma 1)
- Actg1-ps4 (actin, gamma 1, pseudogene 4)
- Actg1l1 (actin, gamma 1 like 1)
- Actg2 (actin gamma 2, smooth muscle)
- B3galnt2 (beta-1,3-N-acetylgalactosaminyltransferase 2)
- B4gat1 (beta-1,4-glucuronyltransferase 1)
- Cep85l (centrosomal protein 85-like)
- Col4a1 (collagen type IV alpha 1 chain)
- Cradd (CARD and death domain containing adaptor protein)
- Crppa (CDP-L-ribitol pyrophosphorylase A)
- Dph1 (diphthamide biosynthesis 1)
- Fkrp (fukutin related protein)
- Fktn (fukutin)
- Gmppb (GDP-mannose pyrophosphorylase B)
- Hic1 (HIC ZBTB transcriptional repressor 1)
- Katnb1 (katanin regulatory subunit B1)
- Lamb1 (laminin subunit beta 1)
- Large1 (LARGE xylosyl- and glucuronyltransferase 1)
- Macf1 (microtubule-actin crosslinking factor 1)
- Mnt (MAX network transcriptional repressor)
- Ovca2 (OVCA2 serine hydrolase domain containing)
- Pidd1 (p53-induced death domain protein 1)
- Pomgnt2 (protein O-linked mannose N-acetylglucosaminyltransferase 2 (beta 1,4-))
- Pomk (protein-O-mannose kinase)
- Reln (reelin)
- Rxylt1 (ribitol xylosyltransferase 1)
- Tmtc3 (transmembrane O-mannosyltransferase targeting cadherins 3)
- Tp73 (tumor protein p73)
- Tubgcp2 (tubulin gamma complex component 2)
- Ywhae (tyrosine 3-monooxygenase/tryptophan 5-monooxygenase activation protein, epsilon)
